GO term: tRNA (guanosine(9)-N1)-methyltransferase activity
Species: Drosophila melanogaster
Database: Gene Ontology annotations
Description: Catalysis of the reaction: guanosine9 in tRNA + S-adenosyl-L-methionine = H+ + N1-methylguanosine9 in tRNA + S-adenosyl-L-homocysteine.
Identifier: GO:0052905
Synonyms: tRNA (guanine(9)-N(1))-methyltransferase activity; tRNA (guanosine(9)-N(1))-methyltransferase activity; tRNA (guanosine(9)-N1-)-methyltransferase activity
Parent terms: is a tRNA (guanine) methyltransferase activity
Aspect: molecular function
Evidence codes: IEA electronic annotation; IMP mutant phenotype; ISS sequence or structural similarity

Genes annotated directly (2):
- CG14618 (uncharacterized protein): enables, IMP (part of tRNA N1-guanine methylation; occurs in nucleolus) PMID:38155219; IEA; ISS
- rswl (roswell): enables, ISS
